# phosphoribosylaminoimidazolecarboxamide formyltransferase activity

Organism: Aspergillus nidulans FGSC A4
Source: Gene Ontology annotations
Aspect: molecular function
Evidence codes: IBA biological aspect of ancestor; IEA electronic annotation

Catalysis of the reaction: 10-formyltetrahydrofolate + 5'-phosphoribosyl-5-amino-4-imidazolecarboxamide = tetrahydrofolate + 5'-phosphoribosyl-5-formamido-4-imidazolecarboxamide.

Genes annotated directly (1):
- ANIA_04464 (purine biosynthesis protein purH): enables, IBA; IEA

Identifier: GO:0004643
Parent terms: is a hydroxymethyl-, formyl- and related transferase activity
